Organism: Homo sapiens
Source: Alliance of Genome Resources disease annotations
Evidence codes: IAGP association of genotype and phenotype

Associated genes (1):
- PPP2R1A (protein phosphatase 2 scaffold subunit Aalpha): implicated, IAGP

Disease: autosomal dominant intellectual developmental disorder 36
An autosomal dominant intellectual developmental disorder that has material basis in an autosomal dominant mutation of the PPP2R1A gene on chromosome 19q13.41.
Identifier: DOID:0070066
Synonyms: autosomal dominant mental retardation 36; autosomal dominant non-syndromic intellectual disability 36; HJS2; Houge-Janssens syndrome 2; MICROCEPHALY-CORPUS CALLOSUM HYPOPLASIA-INTELLECTUAL DISABILITY-FACIAL DYSMORPHISM SYNDROME; MRD36
Parent terms: is a autosomal dominant intellectual developmental disorder; is a Houge-Janssens Syndrome
